Organism: Sus scrofa
Source: Gene Ontology annotations
Aspect: molecular function
Evidence codes: IBA biological aspect of ancestor; IEA electronic annotation; ISS sequence or structural similarity

Genes annotated directly (6):
- NPC1: enables, IEA; ISS
- APOA1 (apolipoprotein A1): enables, IBA
- STAR (steroidogenic acute regulatory protein): enables, IEA; ISS
- APOA5 (apolipoprotein A5): enables, IBA
- ABCG5 (ATP binding cassette subfamily G member 5): contributes to, IBA; IEA
- MTTP: enables, IEA; ISS

Genes annotated directly: enables, IBA; IEA (7):
APOA4, APOB, APOE, GRAMD1B, GRAMD1C, STARD4, STARD5

Genes annotated directly: enables, IEA (5):
- ABCA1 (ATP binding cassette subfamily A member 1)
- ABCG1 (ATP binding cassette subfamily G member 1)
- PPP1R1B (protein phosphatase 1 regulatory inhibitor subunit 1B)
- STARD3NL (STARD3 N-terminal like)
- TSPO (translocator protein)

GO term: cholesterol transfer activity
Removes cholesterol from a membrane or a monolayer lipid particle, transports it through the aqueous phase while protected in a hydrophobic pocket, and brings it to an acceptor membrane or lipid particle.
Identifier: GO:0120020
Synonyms: cholesterol carrier activity
Parent terms: is a sterol transfer activity
